radial glial cell differentiation
Sus scrofa, Gene Ontology annotations

The process in which neuroepithelial cells of the neural tube give rise to radial glial cells, specialized bipotential progenitors cells of the brain. Differentiation includes the processes involved in commitment of a cell to a specific fate.

Identifier: GO:0060019
Parent terms: is a glial cell differentiation
Child terms with annotated genes: forebrain radial glial cell differentiation (2)
Aspect: biological process
Evidence codes: IEA electronic annotation; ISS sequence or structural similarity

Genes annotated directly (3):
- FGF10 (fibroblast growth factor 10): involved in, IEA
- GPR157 (G protein-coupled receptor 157): involved in, IEA
- STAT3 (signal transducer and activator of transcription 3): involved in, ISS

Further genes annotated to more specific terms (2):
METTL14, RHOA
